Disease: Cleidocranial dysplasia
Species: Homo sapiens
Database: Orphanet rare diseases and associated genes
Description: Cleidocranial dysplasia (CCD) is a rare genetic developmental abnormality of bone characterized by hypoplastic or aplastic clavicles, persistence of wide-open fontanels and sutures and multiple dental abnormalities.
Identifier: ORPHA:1452
Parent terms: is a Cleidocranial dysplasia and isolated cranial ossification defect; is a Malformation syndrome with odontal and/or periodontal component; is a Genetic cranial malformation

Associated genes (1):
- RUNX2 (RUNX family transcription factor 2): disease-causing germline mutation(s)
